GO term: leukotriene-C4 synthase activity
Species: Arabidopsis thaliana
Database: Gene Ontology annotations
Description: Catalysis of the reaction: leukotriene C(4) = glutathione + leukotriene A(4).
Identifier: GO:0004464
Parent terms: is a carbon-sulfur lyase activity
Aspect: molecular function
Evidence codes: IEA electronic annotation

Genes annotated directly (1):
- AT1G65820 (microsomal glutathione s-transferase): enables, IEA
